Organism: Homo sapiens
Source: Enrichr library Reactome 2022
Set type: genes taking part in a curated pathway
Resource: https://reactome.org/download-data

Genes (43):
CCNB1, CDK1, H2AB1, H2AC14, H2AC19, H2AC20, H2AC4, H2AC6, H2AC7, H2AJ, H2AX, H2AZ1, H2AZ2, H2BC1, H2BC11, H2BC12, H2BC12L, H2BC13, H2BC14, H2BC15, H2BC17, H2BC21, H2BC26, H2BC3, H2BC4,
H2BC5, H2BC9, H3-3B, H3-4, H3C13, H3C7, H4C15, KMT5A, MCPH1, NCAPD3, NCAPG2, NCAPH2, PHF8, PLK1, RAB33B, RB1, SET, SMC4

Set: Condensation Of Prophase Chromosomes R-HSA-2299718
